Transcription factor: DROSHA (drosha ribonuclease III)
Species: Homo sapiens
Database: TFLink, small- and large-scale evidence

Targets (46):
ABHD5 ADARB1 ALDH1L2 AMD1 ANO10 ARHGAP22 ARHGAP4 ATG4B BCAS4 BTG3 CLASP1 CXXC1 DNAJB4 DNAJC25 DNAJC25-GNG10 EGR1 INTS15 KCNT1 KDM3B KNSTRN LSM11 MRPS2 MT-ATP6 MT-ATP8 MT-CO3
MT-ND1 MT-ND2 MT-ND3 NCKAP1 NSMAF PIERCE1 PLEKHF2 PMPCB POLDIP3 PTGES2 ROR2 SLC38A9 SRRM3 TAF4 THAP4 TMEM250 TTC1 UBALD1 WDR41 ZC3H12A ZNF175
